P granule number reduced
Caenorhabditis elegans, WormBase phenotype annotations

Animals exhibit germ cells with a reduced number of P granules compared to control animals.

Identifier: WBPhenotype:0002537
Parent terms: is a P granule number abnormal

Genes whose perturbation gives this phenotype (2):
- pptr-1 (Serine/threonine-protein phosphatase 2A regulatory subunit pptr-1): (allele) WBPaper00057140
- sir-2.4 (NAD-dependent protein deacetylase sir-2.4): (RNAi) WBPaper00044160
